# LEBER CONGENITAL AMAUROSIS

Organism: Homo sapiens
Source: Enrichr library ClinVar 2025
Set type: genes associated with a disease
Resource: https://www.ncbi.nlm.nih.gov/clinvar/

Genes (41):
CNGB3, GRM6, GUCY2D, SPATA7, CRX, ABCA4, AHI1, CEP290, GIGYF2, TUBB4B, LRAT, PROM1, IQCB1, PDE6B, NPHP4, RPGRIP1, INPP5E, WDR19, AIPL1, TEAD3, NR2E3, NUDT19, RPE65, ZNF260, LCA5,
ADAMTS18, USH2A, TULP1, RD3, KCNJ13, PANK2, IMPDH1, GDF6, PRPH2, RDH12, CRB1, ALMS1, NMNAT1, TTC8, USP45, CDHR1
